Enterovirus H capsid protein VP3
Homo sapiens, Enrichr library Virus-Host PPI P-HIPSTer 2020

Set type: human proteins that interact, or are predicted to interact, with a virus or viral protein
Resource: http://phipster.org/

Genes (53):
- ICAM1 (intercellular adhesion molecule 1)
- APP (amyloid beta precursor protein)
- SUMO2 (small ubiquitin like modifier 2)
- CD8A (CD8 subunit alpha)
- GRB2 (growth factor receptor bound protein 2)
- A2M (alpha-2-macroglobulin)
- SELP (selectin P)
- CFH (complement factor H)
- ATM (ATM serine/threonine kinase)
- SUSD4 (sushi domain containing 4)
- CFHR1 (complement factor H related 1)
- ITGA4 (integrin subunit alpha 4)
- CSMD3 (CUB and Sushi multiple domains 3)
- ARHGEF4 (Rho guanine nucleotide exchange factor 4)
- CFHR4 (complement factor H related 4)
- YWHAQ (tyrosine 3-monooxygenase/tryptophan 5-monooxygenase activation protein theta)
- CFHR5 (complement factor H related 5)
- FBLN7 (fibulin 7)
- CD101 (CD101 molecule)
- PLCG1 (phospholipase C gamma 1)
- CD46 (CD46 molecule)
- EP300 (EP300 lysine acetyltransferase)
- BAG3 (BAG cochaperone 3)
- NPM1 (nucleophosmin 1)
- FLNA (filamin A)
- YWHAZ (tyrosine 3-monooxygenase/tryptophan 5-monooxygenase activation protein zeta)
- ITSN1 (intersectin 1)
- TTN (titin)
- GABBR1 (gamma-aminobutyric acid type B receptor subunit 1)
- CSNK2A1 (casein kinase 2 alpha 1)
- STAT3 (signal transducer and activator of transcription 3)
- CSNK2A2 (casein kinase 2 alpha 2)
- YWHAB (tyrosine 3-monooxygenase/tryptophan 5-monooxygenase activation protein beta)
- SFN (stratifin)
- BRCA1 (BRCA1 DNA repair associated)
- C4BPB (complement component 4 binding protein beta)
- PFAS (phosphoribosylformylglycinamidine synthase)
- CSMD2 (CUB and Sushi multiple domains 2)
- LILRB1 (leukocyte immunoglobulin like receptor B1)
- YWHAG (tyrosine 3-monooxygenase/tryptophan 5-monooxygenase activation protein gamma)
- SVEP1 (sushi, von Willebrand factor type A, EGF and pentraxin domain containing 1)
- SRPX (sushi repeat containing protein X-linked)
- ATP1B1 (ATPase Na+/K+ transporting subunit beta 1)
- C6 (complement C6)
- YWHAH (tyrosine 3-monooxygenase/tryptophan 5-monooxygenase activation protein eta)
- YWHAE (tyrosine 3-monooxygenase/tryptophan 5-monooxygenase activation protein epsilon)
- VCAM1 (vascular cell adhesion molecule 1)
- FN1 (fibronectin 1)
- CFHR3 (complement factor H related 3)
- CSMD1 (CUB and Sushi multiple domains 1)
- STAT1 (signal transducer and activator of transcription 1)
- SRC (SRC proto-oncogene, non-receptor tyrosine kinase)
- CD55 (CD55 molecule (Cromer blood group))
